# Tissue expression cluster 43: Placenta - Pregnancy hormone signaling

Organism: Homo sapiens
Source: Human Protein Atlas

Genes (179):
CCDC102B, HACE1, PEG10, RNF2, GPX7, SLC38A9, MAGEA4, STARD3NL, CMTM3, TMEM184B, XAGE2, LAMC3, FOXI3, GCM1, MBNL3, LAMA2, PLAC1, FBN2, MAGEA8, SCYGR4, DKK1, PSG3, EGFL6, TENM3, ZFAT,
HBG2, ODAPH, PRG2, SIGLEC6, RFPL4B, NAA11, HAPLN1, PABPC4L, SPTBN1, XAGE3, KCTD12, TRPC6, HBG1, MORC4, NFE2L3, GPC3, PSG8, PAPPA, RTL1, PSG1, ENSG00000290317, NOTUM, EDNRB, INSL4, EPYC,
C17orf58, TCAF1, P2RY14, JAM2, ARMS2, ERVMER34-1, ANKRD50, TRIML2, NUDCD1, LIPG, GUCY1A2, TRIM64B, HTRA4, NOG, EBI3, HSD17B1, MB21D2, TRIM64, SMURF2, FLT1, PREX2, PSG9, TGFB3, PSG7, VGLL1,
CALHM4, SERPINE2, HIGD1B, CGB8, RGPD1, APLN, MEST, CSH1, LGALS14, ERVFRD-1, IGF2BP1, LIN28B, MSX2, DDX43, CCDC85A, AREG, TLL1, HGF, ZNF595, BMPR2, ADGRL2, CNTN5, FCGR2B, COL11A1, HSD3B1,
TRIM60, RASA1, MATN3, TAC3, TFPI2, CSHL1, C11orf91, ARID3A, PAPPA2, SAMD5, PSG4, POFUT4, ERVH48-1, DUSP9, LGALS16, C20orf202, CGB3, DPEP2NB, GH2, EVA1B, IL6ST, BIRC7, PSG11, PSG2, ARHGAP28,
HPGDS, SPARC, ADAM17, ISM2, ERVV-2, ERVW-1, CGB5, F3, ADAMTS14, ENSG00000284931, ADAM12, KISS1, ATP1A4, MYCN, LHX8, TGFB2, RSPO2, S1PR2, FCGR2C, MAGEA10, CSH2, SOX14, OLR1, CYSLTR2, LRRC36,
IGF2, WNT2, BMP5, ERVV-1, ADAMTS18, NID2, LYPD6, GFRA2, ARL15, PSG5, NDNF, LGALS13, F13A1, IGF2BP3, HLA-G, IPO11, PSG6, DLK1, FAM162B, CYP19A1, PHACTR2, CHAT, OSBPL10, WNT3A, HMGCLL1,
L1TD1, SLC6A2, VSTM5, ALPP
